actin polymerization or depolymerization
Arabidopsis thaliana, Gene Ontology annotations

Assembly or disassembly of actin filaments by the addition or removal of actin monomers from a filament.

Identifier: GO:0008154
Parent terms: is a actin filament organization
Child terms with annotated genes: actin filament polymerization (10); actin filament depolymerization (16)
Aspect: biological process
Evidence codes: IDA direct assay

Genes annotated directly (2):
- PFN2 (profilin 2): acts upstream of or within, IDA PMID:8647830
- PRF1 (profilin 1): acts upstream of or within, IDA PMID:8647830

Further genes annotated to more specific terms (25):
- ADF11 (actin depolymerizing factor 11)
- AT3G45990 (Cofilin/tropomyosin-type actin-binding protein family)
- Fh5 (formin homology5)
- CRK
- ADF5 (actin depolymerizing factor 5)
- FH4 (formin homologue 4)
- ADF8 (actin depolymerizing factor 8)
- ARPC4 (binding protein)
- ADF4 (actin depolymerizing factor 4)
- ADF6 (actin depolymerizing factor 6)
- VLN5 (actin filament bundling protein P-115-ABP protein)
- ADF10 (actin depolymerizing factor 10)
- ADF3 (actin depolymerizing factor 3)
- CHUP1 (Hydroxyproline-rich glycoprotein family protein)
- VLN4 (villin 4)
- DIS2 (Arp2/3 complex, 34 kD subunit p34-Arc)
- BRK1 (BRICK1)
- ADF2 (actin depolymerizing factor 2)
- arpc2b (actin-related protein C2B)
- AT2G01330 (nucleotide binding protein)
- ADF7 (actin depolymerizing factor 7)
- ADF9 (actin depolymerizing factor 9)
- AT3G18060 (transducin family protein / WD-40 repeat family protein)
- PRF3 (profilin)
- ADF1 (actin depolymerizing factor 1)
